Neovascularization, Pathologic
Rattus norvegicus, Rat Genome Database disease ontology annotations

A pathologic process consisting of the proliferation of blood vessels in abnormal tissues or in abnormal positions.

Identifier: DOID:9003204
Synonyms: Pathological Angiogenesis; Pathological Neovascularization; Pathologic Angiogenesis
Parent terms: is a Metaplasia
Child terms with annotated genes: Choroidal Neovascularization (46); Ocular Neovascularization (67); Eales Disease (5)
Evidence codes: ISO sequence orthology

Genes annotated directly (9):
- Pecam1 (platelet and endothelial cell adhesion molecule 1): treatment, ISO PMID:20538980
- Bmi1 (BMI1 proto-oncogene, polycomb ring finger): ISO from CTD PMID:23383216
- Clu (clusterin): ISO from CTD PMID:16308731
- Tnfsf10 (TNF superfamily member 10): ISO from CTD PMID:19509267
- Tek (TEK receptor tyrosine kinase): ISO from CTD PMID:17533168
- Spp1 (secreted phosphoprotein 1): ISO PMID:11920639
- Kdr (kinase insert domain receptor): ISO from CTD PMID:17533168
- Vegfa (vascular endothelial growth factor A): ISO from CTD PMID:12399228
- Serpine1 (serpin family E member 1): ISO PMID:17207889

Further genes annotated to more specific terms (66):
Cd36, Sod1, Tnfaip6, Cfb, Agt, C2, Muc4, Stat3, Smo, Ptch1, Ccr3, Tymp, Ndp, Gli1, Il18, Dll4, Adipoq, Icam1, Il1rn, Cth, Cx3cr1, Ikbkb, Flt1, Crp, Mmp2,
Lep, Agtr1a, Il17a, Lrp1, Cfh, Ccr5, Il10, Tyr, Tlr2, Il6, Serpinf1, Ctcf, Htra1, Nrl, Ddr2, Jam3, Fgf2, Nf1, Aoc3, Mmp9, Hgf, Il1b, Fas, Bmp4, Mmp13,
Eln, Loxl1, Hif1a, RT1-CE13, Epha2, Mtor, C5, Vegfb, Igf1r, Tnf, Ccr2, F7, Itgav, Pparg, Il2, Ccl2
